# Esophagus_Wang06_67genes

Organism: Homo sapiens
Source: GeneSigDB
Tissue: Esophagus
Study organism: Human
Platform: Custom cDNA Array
Source paper: PMID 16449976, Table11

Table 1. Functional categories of significantly differentially expressed genes in EAC and BEa relative to NE a List of genes that are over 4.5-fold differentially expressed in esophageal adenocarcinoma (EAC) vs normal esophageal mucosa (NE)  or differentially expressed in Barrett's esophagus (BE) vs NE. The complete list of these genes may be obtained from the author on request. b This functional classification in biological processes does not include the categories of immune response  transport  development  or proteolysis and peptidolysis.

Genes (59):
NR0B2, CXCL3, PDGFA, TPD52L2, ST3GAL4, KRT4, ANXA8, CSTA, MAL, PAX9, CREB3L1, INSR, AZGP1, TCEAL1, GJB1, COL4A2, SPRR2C, PNPLA2, KRT1, VAT1, MAFG, ARPC3, GPX3, KRT6A, TRIM29,
FDXR, ECM1, FOXA3, LAMC2, CDA, AADAT, CYBA, TNFRSF10C, CBR3, ALOX12, SERPINB3, LY6G6C, GDF15, HGD, CRIP1, KRT8, PPL, CSTB, SERPINH1, LGALS7, AGR2, RARG, RELN, CRABP2, SULT2B1,
PSMB8, EMP1, ANXA1, S100A2, NEDD9, PGD, NFRKB, LYZ, LTA
